# Young adult-onset distal hereditary motor neuropathy ORPHA:314485

Organism: Homo sapiens
Source: Enrichr library Orphanet Augmented 2021
Set type: genes associated with a disease
Resource: http://www.orphadata.org/

Genes (101):
- WBP2 (WW domain binding protein 2)
- SCAF1 (SR-related CTD associated factor 1)
- SH2B1 (SH2B adaptor protein 1)
- TOM1L2 (target of myb1 like 2 membrane trafficking protein)
- PACS2 (phosphofurin acidic cluster sorting protein 2)
- PBXIP1 (PBX homeobox interacting protein 1)
- TP53INP2 (tumor protein p53 inducible nuclear protein 2)
- LYNX1 (Ly6/neurotoxin 1)
- TPRG1L (tumor protein p63 regulated 1 like)
- ABCA2 (ATP binding cassette subfamily A member 2)
- CRTC1 (CREB regulated transcription coactivator 1)
- YPEL3 (yippee like 3)
- TECPR1 (tectonin beta-propeller repeat containing 1)
- TOLLIP (toll interacting protein)
- PLCH2 (phospholipase C eta 2)
- HDAC11 (histone deacetylase 11)
- FOXO4 (forkhead box O4)
- IGSF8 (immunoglobulin superfamily member 8)
- PRKACA (protein kinase cAMP-activated catalytic subunit alpha)
- TLE5 (TLE family member 5, transcriptional modulator)
- DYNLL2 (dynein light chain LC8-type 2)
- HDAC5 (histone deacetylase 5)
- ZFAND3 (zinc finger AN1-type containing 3)
- MIB2 (MIB E3 ubiquitin protein ligase 2)
- CHMP4B (charged multivesicular body protein 4B)
- KCTD2 (potassium channel tetramerization domain containing 2)
- TNK2 (tyrosine kinase non receptor 2)
- SIN3B (SIN3 transcription regulator family member B)
- PPP1R37 (protein phosphatase 1 regulatory subunit 37)
- ZSWIM8 (zinc finger SWIM-type containing 8)
- ACAP3 (ArfGAP with coiled-coil, ankyrin repeat and PH domains 3)
- FHIP2B (FHF complex subunit HOOK interacting protein 2B)
- ACTR1B (actin related protein 1B)
- CBX7 (chromobox 7)
- DNAJC5 (DnaJ heat shock protein family (Hsp40) member C5)
- MINK1 (misshapen like kinase 1)
- ZNF316 (zinc finger protein 316)
- SLC66A2 (solute carrier family 66 member 2)
- DVL1 (dishevelled segment polarity protein 1)
- USF2 (upstream transcription factor 2, c-fos interacting)
- CADM4 (cell adhesion molecule 4)
- TBC1D17 (TBC1 domain family member 17)
- SH3GLB2 (SH3 domain containing GRB2 like, endophilin B2)
- PKD1 (polycystin 1, transient receptor potential channel interacting)
- GNB2 (G protein subunit beta 2)
- ZNF865 (zinc finger protein 865)
- GRINA (glutamate ionotropic receptor NMDA type subunit associated protein 1)
- SH3BP5L (SH3 binding domain protein 5 like)
- RETREG2 (reticulophagy regulator family member 2)
- SGSM2 (small G protein signaling modulator 2)
- TEF (TEF transcription factor, PAR bZIP family member)
- DGCR2 (DiGeorge syndrome critical region gene 2)
- ST6GALNAC6 (ST6 N-acetylgalactosaminide alpha-2,6-sialyltransferase 6)
- ZER1 (zyg-11 related cell cycle regulator)
- KIFC2 (kinesin family member C2)
- TMEM63B (transmembrane protein 63B)
- ZFTRAF1 (zinc finger TRAF-type and ring finger containing 1)
- DUSP8 (dual specificity phosphatase 8)
- ZBTB4 (zinc finger and BTB domain containing 4)
- SHISA4 (shisa family member 4)
- PPP1R9B (protein phosphatase 1 regulatory subunit 9B)
- ADD1 (adducin 1)
- DNAJB2 (DnaJ heat shock protein family (Hsp40) member B2)
- PHF1 (PHD finger protein 1)
- CALCOCO1 (calcium binding and coiled-coil domain 1)
- PPP1R12C (protein phosphatase 1 regulatory subunit 12C)
- FBXW4 (F-box and WD repeat domain containing 4)
- MAP7D1 (MAP7 domain containing 1)
- VPS9D1 (VPS9 domain containing 1)
- GDI1 (GDP dissociation inhibitor 1)
- DYRK1B (dual specificity tyrosine phosphorylation regulated kinase 1B)
- MAPK8IP3 (mitogen-activated protein kinase 8 interacting protein 3)
- THRA (thyroid hormone receptor alpha)
- ROGDI (rogdi atypical leucine zipper)
- RFNG (RFNG O-fucosylpeptide 3-beta-N-acetylglucosaminyltransferase)
- BTBD2 (BTB domain containing 2)
- PPP2R5B (protein phosphatase 2 regulatory subunit B'beta)
- MXD4 (MAX dimerization protein 4)
- GUK1 (guanylate kinase 1)
- TESK1 (testis associated actin remodelling kinase 1)
- MAP3K10 (mitogen-activated protein kinase kinase kinase 10)
- ABHD17A (abhydrolase domain containing 17A, depalmitoylase)
- TSC22D4 (TSC22 domain family member 4)
- MAPK3 (mitogen-activated protein kinase 3)
- CIC (capicua transcriptional repressor)
- UBXN6 (UBX domain protein 6)
- ULK1 (unc-51 like autophagy activating kinase 1)
- SMPD1 (sphingomyelin phosphodiesterase 1)
- MAPRE3 (microtubule associated protein RP/EB family member 3)
- ARL8A (ARF like GTPase 8A)
- EVI5L (ecotropic viral integration site 5 like)
- FKBP8 (FKBP prolyl isomerase 8)
- PINK1 (PTEN induced kinase 1)
- SBF1 (SET binding factor 1)
- ZNF358 (zinc finger protein 358)
- PLEKHM2 (pleckstrin homology and RUN domain containing M2)
- MAP1LC3A (microtubule associated protein 1 light chain 3 alpha)
- WDTC1 (WD and tetratricopeptide repeats 1)
- FAM219A (family with sequence similarity 219 member A)
- RAB11FIP3 (RAB11 family interacting protein 3)
- PIP5K1C (phosphatidylinositol-4-phosphate 5-kinase type 1 gamma)
